Organism: Homo sapiens
Source: DisGeNET, all sources
Class: Finding

Score 0.1 to 0.3 (16):
ACTN1, G6PD, GATA1, PKLR, RHAG, RPS14, STIM1, UMPS, CASK, KIF23, TRNT1, GLRX5, CDIN1, CDAN1, TMPRSS6, NHLRC2

Disease: Anisocytosis
UMLS: C0221278
